Organism: Homo sapiens
Source: Rat Genome Database disease ontology annotations
Evidence codes: IAGP association of genotype and phenotype

Genes annotated directly (1):
- SYCE1 (synaptonemal complex central element protein 1): IAGP from ClinVar; IAGP from OMIM

Disease: spermatogenic failure 15
A spermatogenic failure that is characterized by autosomal recessive inheritance of azoospermia that has material basis in mutation in the SYCE1 gene on chromosome 10q26.
Identifier: DOID:0070172
Synonyms: SPGF15
Parent terms: is a autosomal recessive disease; is a spermatogenic failure; is a azoospermia
